short-rib thoracic dysplasia 11 with or without polydactyly
Rattus norvegicus, Rat Genome Database disease ontology annotations

An asphyxiating thoracic dystrophy that has material basis in homozygous or compound heterozygous mutation in the WDR34 gene on chromosome 9q34.

Identifier: DOID:0110095
Synonyms: SRTD11
Parent terms: is a asphyxiating thoracic dystrophy; is a autosomal recessive disease
Evidence codes: ISO sequence orthology

Genes annotated directly (1):
- Dync2i2 (dynein 2 intermediate chain 2): ISO from OMIM; ISO from ClinVar PMID:16199547
